positive regulation of GTPase activity
Canis lupus familiaris, Gene Ontology annotations

Any process that activates or increases the activity of a GTPase.

Identifier: GO:0043547
Synonyms: up regulation of GTPase activity; up-regulation of GTPase activity; upregulation of GTPase activity
Parent terms: is a regulation of GTPase activity; is a positive regulation of hydrolase activity
Aspect: biological process
Evidence codes: ISS sequence or structural similarity

Genes annotated directly (2):
- ARHGAP35 (Rho GTPase activating protein 35): involved in, ISS
- RAPGEF2 (Rap guanine nucleotide exchange factor 2): involved in, ISS
